Relations of Homo sapiens CHCHD10 in MSigDB transcription factor motif sets, through Pathway Commons

CHCHD10 has its expression controlled by ESRRA; SF1; YY1.